Panel: Mendeliome (part 17 of 24)
Species: Homo sapiens
Database: PanelApp Australia gene panels (green: diagnostic grade; amber: borderline; red: low evidence)
Description: This panel was developed and is maintained by VCGS, and contains genes currently associated with Mendelian gene disorders. This excludes genes listed in the Incidentalome. It is a consensus panel used by RMH.

Genes on the panel, continued:
- MEOX1 (mesenchyme homeobox 1): green, (biallelic; Klippel-Feil syndrome 2, OMIM:214300; Klippel-Feil syndrome 2, autosomal recessive, MONDO:0008958) PMID:24073994 PMID:23290072
- KLHL10: amber, (monoallelic; Spermatogenic failure 11, MIM# 615081) PMID:17047026 PMID:15136734
- SLC25A22: green, (biallelic; Developmental and epileptic encephalopathy 3, MIM# 609304) PMID:15592994 PMID:19780765
- NFKB1: green, (monoallelic; Immunodeficiency, common variable, 12 MIM# 616576; Normal-low IgG, IgA, IgM) PMID:26279205 PMID:32278790
- ETHE1: green, (biallelic; Ethylmalonic encephalopathy, MIM#602473) PMID:14732903 PMID:28933811
- NRDC: green, (biallelic; Neurodevelopmental disorder, MONDO:0700092, NRDC-related) PMID:41449824 PMID:28017472
- NOD2 (nucleotide binding oligomerization domain containing 2): green, (both monoallelic and biallelic; Blau syndrome, MIM# 186580; {Inflammatory bowel disease 1, Crohn disease} 266600) PMID:15459013 PMID:11385576
- LRBA: green, (biallelic; Immunodeficiency, common variable, 8, with autoimmunity MIM# 614700; Normal-decreased CD4 numbers) PMID:22721650 PMID:25468195
- RMND1: green, (biallelic; Combined oxidative phosphorylation deficiency 11 MIM#614922)
- MDFIC: green, (biallelic; Lymphatic malformation 12, MIM# 620014) PMID:35235341
- HNRNPR: green, (both monoallelic and biallelic; Neurodevelopmental disorder with dysmorphic facies and skeletal and brain abnormalities, MIM#620073; Spermatogenic failure (MONDO:0004983), HNRNPR-related) PMID:26795593 PMID:31079900
- HNMT (histamine N-methyltransferase): green, (biallelic; Mental retardation, autosomal recessive 51, MIM#616739) PMID:26206890 PMID:30744146
- PCDH19: green, (other; Epileptic encephalopathy, early infantile, 9	300088; PCDH19-related epilepsy (early seizure onset, generalised or focused seizures)) PMID:18469813 PMID:30287595
- TNFRSF10B: red, (biallelic; Squamous cell carcinoma, head and neck MIM#275355) PMID:9721851
- CATSPERT: amber, (biallelic; Spermatogenic failure 68 , MIM#	619805) PMID:34919125 PMID:34998468
- GRIN1: green, (both monoallelic and biallelic; GRIN1-related complex neurodevelopmental disorder MONDO:1060123; Developmental and epileptic encephalopathy 101, MIM#	619814) PMID:29365063 PMID:27164704
- SLC30A10 (solute carrier family 30 member 10): green, (biallelic; Hypermanganesemia with dystonia 1, MIM# 613280) PMID:22341972 PMID:22341971
- RFC2: red, (unknown)
- METTL5: green, (biallelic; Intellectual developmental disorder, autosomal recessive 72, MIM#	618665) PMID:29302074 PMID:31564433
- IRS1: red, (unknown; {Coronary artery disease, susceptibility to}; {Type 2 diabetes mellitus, susceptibility to}, MIM# 125853)
- C4A: amber, (biallelic; C4a deficiency MIM#614380; susceptibility systemic lupus erythematosus) PMID:22387014 PMID:22737222
- KCNE3: red, (monoallelic; Brugada syndrome 6 MIM#613119) PMID:29959160
- BNC2: green, (monoallelic; Lower urinary tract obstruction, congenital; OMIM #618612) PMID:31656805 PMID:31051115
- SON: green, (monoallelic; ZTTK syndrome, MIM# 617140) PMID:27545680 PMID:27545676
- MRPL50: amber, (biallelic; Mitochondrial disease, MONDO: 004470, MRPL50-related)
- TRPV1: amber, (monoallelic; Susceptibility to malignant hyperthermia) PMID:29930394 PMID:32471784
- ZNF141: red, (biallelic; Polydactyly, postaxial, type A6, MIM# 615226) PMID:23160277
- GNAI1: green, (monoallelic; Neurodevelopmental disorder with hypotonia, impaired speech, and behavioral abnormalities, MIM# 619854) PMID:28135719 PMID:33473207
- RAB39B: green, (x-linked; Intellectual developmental disorder, X-linked 72 MIM#300271; Waisman syndrome MIM#311510) PMID:34761259 PMID:20159109
- COX7B: green, (x-linked; Linear skin defects with multiple congenital anomalies 2, MIM#300887) PMID:23122588
- SERPINA1 (serpin family A member 1): green, (biallelic; Emphysema due to AAT deficiency, MIM#613490; Emphysema-cirrhosis, due to AAT deficiency, MIM#613490) PMID:20301692 PMID:9041988
- STOX1: red, (unknown; Preeclampsia/eclampsia 4 (MIM#609404)) PMID:15806103 PMID:17290274
- RPS7 (ribosomal protein S7): green, (monoallelic; Diamond-Blackfan anemia 8, MIM# 612563; MONDO:0012939) PMID:19061985 PMID:23718193
- TACO1 (translational activator of cytochrome c oxidase I): green, (biallelic; Mitochondrial complex IV deficiency, nuclear type 8, MIM# 619052) PMID:19503089 PMID:20727754
- MERTK: green, (biallelic; Retinitis pigmentosa 38, MIM# 613862) PMID:11062461 PMID:17301963
- SPTA1: green, (both monoallelic and biallelic; Elliptocytosis-2 MIM# 130600; Pyropoikilocytosis MIM# 266140) PMID:9075575 PMID:8018926
- CBL: green, (monoallelic; Noonan syndrome-like disorder with or without juvenile myelomonocytic leukaemia, MIM# 613563) PMID:25358541 PMID:20619386
- SLC1A4: green, (biallelic; Spastic tetraplegia, thin corpus callosum, and progressive microcephaly, MIM# 616657; MONDO:0014725) PMID:25930971 PMID:26138499
- SPEG: green, (biallelic; Centronuclear myopathy 5, MIM# 615959; Dilated cardiomyopathy) PMID:25087613 PMID:31625632
- PNPT1: green, (both monoallelic and biallelic; Combined oxidative phosphorylation deficiency 13 (MIM#614932); Deafness, autosomal recessive 70 (MIM#614934)) PMID:31752325 PMID:30244537
- CX3CR1: red, (unknown; Coronary artery disease, resistance to}, MIM# 607339; {Macular degeneration, age-related, 12} 613784)
- ACTN4: green, (monoallelic; Glomerulosclerosis, focal segmental, 1, MIM#603278) PMID:26740551 PMID:22351778
- CST3: green, (monoallelic; Cerebral amyloid angiopathy, MIM# 105150) PMID:3495457
- PACRG: red, (biallelic; Spermatogenic failure, MONDO:0004983, PACRG-related) PMID:31116684 PMID:31182890
- PNPLA8 (patatin like domain 8, phospholipase A2): green, (biallelic; Complex neurodevelopmental disorder, MONDO:0100038, PNPLA8-related; Mitochondrial myopathy with lactic acidosis (MIM#251950), AR) PMID:29681094 PMID:25512002
- ARNT2 (aryl hydrocarbon receptor nuclear translocator 2): amber, (biallelic; Webb-Dattani syndrome MONDO:0014404) PMID:11381139 PMID:24022475
- FZD5: green, (monoallelic; Microphthalmia/coloboma 11, MIM# 620731) PMID:32737437 PMID:26908622
- SUN5: green, (biallelic; Spermatogenic failure, MONDO:0004983, SUN5-related) PMID:34159570 PMID:33671757
- MUC1: green, (monoallelic; Medullary cystic kidney disease 1 (MIM#174000)) PMID:29186029 PMID:29156055
- PPT1 (palmitoyl-protein thioesterase 1): green, (biallelic; Ceroid lipofuscinosis, neuronal, 1, MIM# 256730; MONDO:0009744) PMID:7637805 PMID:9425237
- HOXB6: red, (monoallelic; Hypospadias MONDO:0005345, HOXB6-related) PMID:22371315 PMID:17003840
- RINT1: green, (biallelic; Infantile liver failure syndrome 3, MIM# 618641; Hereditary spastic paraplegia, MONDO:0019064, RINT1-related) PMID:37463447
- MEI4: green, (both monoallelic and biallelic (but biallelic mutations cause a more severe disease form); Infertility disorder, MONDO:0005047, MEI4-related) PMID:38252283
- TMTC3: green, (biallelic; Lissencephaly 8 (MIM#617255)) PMID:27773428 PMID:28973161
- PDZD7: green, (biallelic; Deafness, autosomal recessive 57, MIM# 618003; Usher syndrome, type IIC, GPR98/PDZD7 digenic, MIM# 605472) PMID:20440071 PMID:19028668
- CT55 (cancer/testis antigen 55): red, (x-linked; Spermatogenic failure MONDO:0004983) PMID:36481789
- SLC9A3: green, (biallelic; Diarrhoea 8, secretory sodium, congenital 616868) PMID:30633106 PMID:31276831
- GLYAT: red, (biallelic; Neurodevelopmental disorder, MONDO:0700092, GLYAT-related) PMID:40747359
- APOC3: red, (monoallelic; Apolipoprotein C-III deficiency MIM#614028)
- HSPB3: red, (monoallelic; Neuronopathy, distal hereditary motor, type IIC, MIM# 613376) PMID:20142617 PMID:27549087
- FSTL5: red, (unknown; isolated club-foot; iTEV) PMID:33105483
- ABCG2: red, (unknown)
- ASTN2: amber, (both monoallelic and biallelic; Neurodevelopmental disorder, MONDO:0700092, ASTN2-related) PMID:28940097 PMID:34412080
- KCNIP4: red, (unknown; seizures; epilepsy) PMID:33826137
- KCNK18 (potassium two pore domain channel subfamily K member 18): green, (monoallelic; {Migraine, with or without aura, susceptibility to, 13}, MIM# 613656) PMID:20871611 PMID:32394190
- LRP6: green, (monoallelic; Osteopetrosis, autosomal dominant 4, MIM# 621449; Tooth agenesis, selective, 7, MIM# 616724) PMID:26387593 PMID:34896607
- BCKDHA: green, (biallelic; Maple syrup urine disease, type Ia, MIM# 248600) PMID:34883003 PMID:34556729
- RSPO2: green, (biallelic; Tetraamelia syndrome 2, MIM# 618021) PMID:29769720 PMID:32457899
- SLC12A2: green, (both monoallelic and biallelic; Delpire-McNeill syndrome, MIM#	619083; Kilquist syndrome, MIM#619080) PMID:28135719 PMID:32658972
- CDC5L: red, (monoallelic; Congenital abnormalities of the kidneys and urinary tract) PMID:24429398
- POR: green, (biallelic; Antley-Bixler syndrome with genital anomalies and disordered steroidogenesis, MIM#201750; Disordered steroidogenesis due to cytochrome P450 oxidoreductase, MIM#) PMID:27068427
- ATP5F1B: amber, (monoallelic; Dystonia 38, susceptibility to, MIM# 621502; Hypermetabolism due to uncoupled mitochondrial oxidative phosphorylation 2, MIM# 620085) PMID:36860166 PMID:36239646
- SMARCAD1: green, (monoallelic; Huriez syndrome, OMIM #181600; Basan syndrome, MIM# 129200) PMID:29409814
- CERS1: green, (biallelic; Epilepsy, progressive myoclonic, 8, MONDO:0020074) PMID:24782409 PMID:21625621
- COMMD9: red, (biallelic; Neurodevelopmental disorder, MONDO:0700092, COMMD9-related)
- USP9X: green, (x-linked; Intellectual developmental disorder 99 MIM#300919; syndromic, female-restricted Intellectual developmental disorder 99 MIM#300968) PMID:31443933 PMID:26833328
- KCNK4: green, (monoallelic; Facial dysmorphism, hypertrichosis, epilepsy, intellectual/developmental delay, and gingival overgrowth syndrome 618381) PMID:30290154
- ERCC6: green, (biallelic; Cockayne syndrome, type B, MIM#133540; Cerebrooculofacioskeletal syndrome 1, MIM#214150) PMID:20301516 PMID:20456449
- CARD9: green, (biallelic; Candidiasis, familial, 2, autosomal recessive, MIM# 212050; Predisposition to invasive fungal disease, MONDO:0008905) PMID:19864672 PMID:23335372
- FBXO11: green, (monoallelic; Intellectual Developmental Disorder with Dysmorphic Facies and Behavioural Abnormalities, MIM#618089) PMID:30679813 PMID:30057029
- PPP1R3F: amber, (x-linked; Neurodevelopmental Disorder, MONDO:0700092,PPP1R3F-related) PMID:37531237
- GANAB: green, (monoallelic; Polycystic kidney disease 3, MIM# 600666) PMID:27259053
- KPTN: green, (biallelic; Mental retardation, autosomal recessive 41 (MIM#615637)) PMID:24239382 PMID:32358097
- CD3D: green, (biallelic; Immunodeficiency 19 MIM# 615617) PMID:14602880 PMID:15546002
- TMC6 (transmembrane channel like 6): green, (biallelic; Epidermodysplasia verruciformis, MIM# 226400) PMID:12426567 PMID:15042430
- SRGAP1: amber, (monoallelic; CAKUT, MONDO:0019719, SRGAP1-related) PMID:26026792
- PNPLA3: red, (monoallelic; Metabolic dysfunction-associated steatotic liver disease MONDO:0013209, PNPLA3-related) PMID:18820647
- SYCP2 (synaptonemal complex protein 2): green, (monoallelic; Spermatogenic failure 1, MIM# 258150) PMID:32092049 PMID:31866047
- SERPINA6: green, (both monoallelic and biallelic (but biallelic mutations cause a more severe disease form); Corticosteroid-binding globulin deficiency, MIM#611489; Corticosteroid-binding globulin deficiency, MONDO#0012675) PMID:11502797 PMID:27214312
- DDX53: green, (x-linked; autism spectrum disorder MONDO:0005258)
- PYGL: green, (biallelic; Glycogen storage disease VI, MIM# 232700) PMID:9529348 PMID:9536091
- DNAH5: green, (biallelic; Ciliary dyskinesia, primary, 3, with or without situs inversus (MIM #608644)) PMID:16627867
- MAPK8IP3: green, (monoallelic; Neurodevelopmental disorder with or without variable brain abnormalities OMIM# 605431) PMID:30612693 PMID:30945334
- PRICKLE3: red, (x-linked; Leber s hereditary optic neuropathy MIM#535000) PMID:32516135
- IL21: red, (biallelic; Immunodeficiency, common variable, 11, MIM# 615767) PMID:24746753
- AAAS: green, (biallelic; Achalasia-addisonianism-alacrimia syndrome, MIM#231550)
- MRPL42: red, (biallelic; complex neurodevelopmental disorder MONDO:0100038)
- MIEF1: red, (monoallelic; Optic atrophy 14 (MIM#620550)) PMID:33632269
- MAP3K1: green, (monoallelic; 46XY sex reversal 6 (MIM#613762)) PMID:21129722 PMID:32986312
- MIR17HG: amber, (monoallelic; Feingold syndrome 2; OMIM #614326) PMID:25391829 PMID:21892160
- VRK1: green, (biallelic; Pontocerebellar hypoplasia type 1A, MIM# 607596; Adult-onset spinal muscular atrophy without pontocerebellar hypoplasia) PMID:19646678 PMID:21937992
- HELB: amber, (monoallelic; Premature ovarian failure, MONDO:0019852, HELB-related) PMID:41212051
- AKR1E2: red, (biallelic; Cataract, MONDO:0005129, AKR1E2-related) PMID:26622071
- TET2: green, (both monoallelic and biallelic; Dementia; Lymphoma/myeloid malignancy) PMID:30890702 PMID:31827242
- YAP1: green, (monoallelic; Coloboma, ocular, with or without hearing impairment, cleft lip/palate, and/or mental retardation, MIM#120433) PMID:24462371 PMID:27267789
- TBC1D7: green, (biallelic; Macrocephaly/megalencephaly syndrome, autosomal recessive, MIM# 248000) PMID:24515783 PMID:23687350
- MCM2: red, (monoallelic; Deafness, autosomal dominant 70, MIM# 616968) PMID:26196677 PMID:35652205
- APC2: green, (biallelic; Cortical dysplasia, complex, with other brain malformations 10, MIM#618677) PMID:31585108
- FAM20A: green, (biallelic; Amelogenesis imperfecta, type IG (enamel-renal syndrome) MIM#204690) PMID:23434854 PMID:23697977
- ADH5: green, (biallelic; AMED syndrome, digenic, MIM# 619151; Aplastic anaemia) PMID:33147438
- GPIHBP1: green, (biallelic; Hyperlipoproteinemia, type 1D MIM#615947; familial chylomicronemia syndrome) PMID:17883852 PMID:19304573
- COG4: green, (both monoallelic and biallelic; Saul-Wilson syndrome, OMIM #618150; Congenital disorder of glycosylation, type IIj, OMIM #613489) PMID:31949312 PMID:30290151
- MMACHC: green, (biallelic; Methylmalonic aciduria and homocystinuria, cblC type MIM#277400; Disorders of cobalamin absorption, transport and metabolism) PMID:27604308 PMID:16311595
- SSPOP: green, (biallelic; Neurodevelopmental disorder, MONDO:0700092, SSPOP-related)
- SLC25A46: green, (biallelic; Neuropathy, hereditary motor and sensory, type VIB, MIM# 616505; Pontocerebellar hypoplasia, type 1E, MIM# 619303) PMID:30178502 PMID:26168012
- SLC39A13: green, (biallelic; Ehlers-Danlos syndrome, spondylodysplastic type, 3, MIM# 612350) PMID:18985159 PMID:18513683
- PHOX2B: green, (monoallelic; Central hypoventilation syndrome, congenital, 1, with or without Hirschsprung disease - MIM#209880; Neuroblastoma with Hirschsprung disease - MIM#613013) PMID:31444792
- WDR47: green, (biallelic; Complex neurodevelopmental disorder MONDO:0100038, WDR47-related; Congenital heart disease MONDO:0005453) PMID:39609633 PMID:35474353
- USP27X: green, (x-linked; Intellectual disability, X-linked 105, MIM#300984) PMID:25644381 PMID:38182161
- DOCK7: green, (biallelic; Developmental and epileptic encephalopathy 23 MIM#615859; MONDO:0014371) PMID:24814191 PMID:30771731
- RXYLT1: green, (biallelic; Muscular dystrophy-dystroglycanopathy (congenital with brain and eye anomalies), type A, 10, MIM# 615041) PMID:23217329 PMID:23519211
- ING3 (inhibitor of growth family member 3): red, (unknown)
- NOTCH2: green, (monoallelic; Alagille syndrome 2 (MIM#610205); Hajdu-Cheney syndrome (MIM#102500)) PMID:16773578 PMID:21378985
- APOA2 (apolipoprotein A2): red, (biallelic; Apolipoprotein A-II deficiency; {Hypercholesterolemia, familial, modifier of} MIM#143890) PMID:2107739
- SLC30A9 (solute carrier family 30 member 9): green, (biallelic; Birk-Landau-Perez syndrome	(MIM#617595)) PMID:37041080
- BLOC1S3: green, (biallelic; Hermansky-Pudlak syndrome 8, MIM# 614077; MONDO:0013560) PMID:16385460 PMID:22709368
- SMN2: amber, (biallelic; {Spinal muscular atrophy, type III, modifier of} 253400)
- SKOR2: green, (biallelic; Valence-Farazi cerebellar ataxia syndrome, MIM# 621386) PMID:40890458 PMID:29997391
- ENAM: green, (both monoallelic and biallelic (but biallelic mutations cause a more severe disease form); Amelogenesis imperfecta, type IB, MIM# 104500; Amelogenesis imperfecta, type IC, MIM# 204650) PMID:11487571 PMID:28334996
- ADD3: green, (biallelic; Cerebral palsy, spastic quadriplegic, 3, MIM#617008) PMID:29768408 PMID:23836506
- SHQ1: green, (biallelic; Dystonia 35, childhood-onset , MIM# 619921; Neurodevelopmental disorder with dystonia and seizures, MIM# 619922) PMID:34542157 PMID:29178645
- PTPN22: red, (monoallelic; Autoimmune disease MONDO:0007179, PTPN22-related)
- TDP1: amber, (biallelic; Spinocerebellar ataxia, autosomal recessive, with axonal neuropathy 1 , MIM# 607250) PMID:31182267 PMID:12244316
- MRPL44: green, (biallelic; Combined oxidative phosphorylation deficiency 16, MIM# 615395) PMID:23315540 PMID:25797485
- AXDND1: green, (biallelic; Spermatogenic failure, MONDO:0004983, AXDND1-related) PMID:40457935
- CTSF: green, (biallelic; Ceroid lipofuscinosis, neuronal, 13, Kufs type, MIM# 615362) PMID:28749476 PMID:27668283
- AGGF1 (angiogenic factor with G-patch and FHA domains 1): red, (unknown)
- MSMO1: green, (biallelic; Microcephaly, congenital cataract, and psoriasiform dermatitis, MIM# 616834; MONDO:0014793) PMID:27604308 PMID:21285510
- COL5A1: green, (monoallelic; Ehlers-Danlos syndrome, classic type, 1, MIM# 130000; Fibromuscular dysplasia, multifocal, MIM# 619329) PMID:30071989 PMID:32938213
- NDUFS6: green, (biallelic; Mitochondrial complex I deficiency, nuclear type 9 - MIM#618232) PMID:15372108 PMID:19259137
- PSTPIP1: green, (monoallelic; Autoinflammatory syndrome with cytopenia, hyperzincemia, and hypercalprotectinemia, MIMM# 601979; Pyogenic sterile arthritis, pyoderma gangrenosum, and acne, MI) PMID:11971877 PMID:34938582
- LTV1: amber, (biallelic; Inflammatory poikiloderma with hair abnormalities and acral keratoses, OMIM:620199) PMID:34999892
- COMP: green, (monoallelic; Epiphyseal dysplasia, multiple, 1 MIM#132400; Pseudoachondroplasia MIM#177170) PMID:20301302 PMID:20301660
- RGS9: green, (biallelic; Bradyopsia, MIM# 608415) PMID:14702087 PMID:10676965
- RARS2: green, (biallelic; Pontocerebellar hypoplasia, type 6, MIM# 611523; early onset cerebellar ataxia) PMID:17847012 PMID:25809939
- ASPM: green, (biallelic; Microcephaly 5, primary, autosomal recessive, MIM#608716) PMID:29243349
- GPR143: green, (x-linked; GPR143-related foveal hypoplasia MONDO:0700230; congenital nystagmus 6, MIM# 300814) PMID:30555098 PMID:29761529
- TBC1D8B: green, (x-linked; Nephrotic syndrome, type 20, MIM# 301028) PMID:30661770
- PARN: green, (both monoallelic and biallelic; Dyskeratosis congenita, autosomal recessive 6, MIM# 616353; Pulmonary fibrosis and/or bone marrow failure, telomere-related, 4, MIM# 616371) PMID:25893599 PMID:26342108
- TYK2: green, (biallelic; Immunodeficiency 35, MIM# 611521) PMID:17088085 PMID:17521577
- WDR73: green, (biallelic; Galloway-Mowat syndrome 1, MIM#251300) PMID:25466283 PMID:26123727
- PLCB4: green, (both monoallelic and biallelic; Auriculocondylar syndrome 2A, MIM# 614669; Auriculocondylar syndrome 2B, MIM# 620458) PMID:22560091 PMID:23315542
- CCDC186: green, (biallelic; Neurodevelopmental disorder, MONDO:0700092, CCDC186-related) PMID:33259146 PMID:37569695
- LAGE3: green, (x-linked; Galloway-Mowat syndrome 2, X-linked, MIM# 301006) PMID:28805828
- NSDHL: green, (x-linked; CHILD syndrome (MMIM#308050)) PMID:15689440
- DUOX2: green, (both monoallelic and biallelic (but biallelic mutations cause a more severe disease form); Thyroid dyshormonogenesis 6 - MIM#607200; Inflammatory bowel disease, MONDO:0005265, DUOX2-related) PMID:35429653 PMID:27373512
- MSR1: red, (monoallelic; Barrett esophagus/esophageal adenocarcinoma, MIM# 614266) PMID:12958598 PMID:21791690
- GRM6: green, (biallelic; Night blindness, congenital stationary (complete), 1B, autosomal recessive 257270) PMID:22008250
- MARS1: green, (biallelic; Interstitial lung and liver disease, MIM#615486; Charcot-Marie-Tooth disease, axonal, type 2U, MIM# 616280) PMID:40820264 PMID:33909043
- KRT1: green, (monoallelic; Ichthyosis MONDO:0019269, KRT1-related; Palmoplantar keratosis MONDO:0006590, KRT1-related) PMID:7511022 PMID:21271994
- GALNT14 (polypeptide N-acetylgalactosaminyltransferase 14): red, (monoallelic; IgA Nephropathy, susceptibility to, MONDO:0100555, GALNT14-related) PMID:40153534
- MED13L: green, (monoallelic; Mental retardation and distinctive facial features with or without cardiac defects 616789; Transposition of the great arteries, dextro-looped 1 608808) PMID:29511999
- PQBP1 (polyglutamine binding protein 1): green, (x-linked; Renpenning syndrome, MIM#309500) PMID:31840929 PMID:14634649
- FLG: green, (both monoallelic and biallelic (but biallelic mutations cause a more severe disease form); Ichthyosis vulgaris MONDO:0024304) PMID:16444271 PMID:19349982
- HAMP: green, (biallelic; Haemochromatosis, type 2B, MIM# 613313) PMID:12469120 PMID:34828384
- GREM1: amber, (monoallelic; Genetic intestinal polyposis MONDO:0018188) PMID:22561515 PMID:26493165
- SLC6A19 (solute carrier family 6 member 19): green, (both monoallelic and biallelic; Hartnup disorder, MIM# 234500; Hyperglycinuria, MIM# 138500)
- LIPE: green, (biallelic; Lipodystrophy, familial partial, type 6, 615980) PMID:27862896 PMID:25475467
- POLE: green, (both monoallelic and biallelic; FILS syndrome, 615139; IMAGE-I syndrome, 618336) PMID:30503519 PMID:23230001
- AP5M1: green, (biallelic; Hereditary macular dystrophy MONDO:0020242, AP-5 complex-related) PMID:40081374
- IGSF3 (immunoglobulin superfamily member 3): red, (biallelic; familial congenital nasolacrimal duct obstruction MONDO:0007871) PMID:24372406
- IRX6: amber, (monoallelic; cone dystrophy, MONDO:0000455) PMID:33891002
- GET4: red, (biallelic; ?Congenital disorder of glycosylation,, type IIy MIM#620200) PMID:32395830
- PDE1C: red, (monoallelic; autosomal dominant nonsyndromic hearing loss MONDO:0019587) PMID:29860631
- ALS2: green, (biallelic; ALS2-related motor neuron disease, MONDO:0100227)
- HERC2: green, (biallelic; Mental retardation, autosomal recessive 38 (MIM 615516)) PMID:23065719 PMID:23243086
- PIEZO2: green, (both monoallelic and biallelic; Marden-Walker syndrome (MIM#248700); Arthrogryposis, distal, type 3 (MIM#114300)) PMID:27653382 PMID:27607563
- EIF2B1: green, (both monoallelic and biallelic; leukoencephalopathy with vanishing white matter MONDO:0011380; ataxia) PMID:31882561 PMID:11835386
- DRD2: green, (monoallelic; Combined dystonia, MONDO:0020065, DRD2-related; dystonia) PMID:38643909 PMID:34145635
- IL12B: green, (biallelic; Immunodeficiency 29, mycobacteriosis, MIM# 614890) PMID:9854038 PMID:11753820
- TBC1D8: green, (both monoallelic and biallelic; Lennox Gastaut syndrome MONDO:0016532; non-syndromic hearing loss MONDO:0019587) PMID:41556581 PMID:35248088
- KCNA6: green, (monoallelic; Developmental and epileptic encephalopathy, MONDO:0100620, KCNA6-related) PMID:36318112 PMID:40472070
- TAP1: green, (biallelic; Bare lymphocyte syndrome, type I MIM#604571; Low CD8) PMID:28161407 PMID:10074494
- LY96: red, (biallelic; Inborn error of immunity, MONDO:0003778, LY96-related) PMID:36462957
- HBB: green, (both monoallelic and biallelic; Delta-beta thalassemia 141749; Erythrocytosis 6 617980) PMID:31788855 PMID:20301599
- FGFR3: green, (both monoallelic and biallelic (but biallelic mutations cause a more severe disease form); achondroplasia MONDO:0007037; Thanatophoric dysplasia type 1 MONDO:0008546) PMID:8630492 PMID:32641982
- CRYM: green, (monoallelic; Deafness, autosomal dominant 40 MIM#616357) PMID:32742378 PMID:12471561
- LARS1: green, (biallelic; Infantile liver failure syndrome 1, MIM# 615438; Seizures) PMID:28774368 PMID:30349989
- KCNJ18: red, (monoallelic; {Thyrotoxic periodic paralysis, susceptibility to, 2}, MIM#	613239) PMID:20074522 PMID:27008341
- SP7: green, (biallelic; Osteogenesis imperfecta type 12, MONDO:0013460; Osteogenesis imperfecta, type XII, OMIM:613849) PMID:20579626 PMID:29382611
- ILF2: red, (unknown)
- PDGFD: red, (monoallelic; Pulmonary arterial hypertension MONDO:0015924, PDGFD-related) PMID:33187088 PMID:33971972
- ODAD4: green, (biallelic; Ciliary dyskinesia, primary, 35 (MIM#617092)) PMID:27486780 PMID:31765523
- ORAI1: green, (both monoallelic and biallelic; Immunodeficiency 9, MIM#	612782; Myopathy, tubular aggregate, 2, MIM#	615883) PMID:31448844
- THRB: green, (both monoallelic and biallelic (but biallelic mutations cause a more severe disease form); Thyroid hormone resistance, MIM# 188570; Thyroid hormone resistance, autosomal recessive, MIM# 274300) PMID:25135573 PMID:31590893
- ATOH1: amber, (biallelic; Pontocerebellar hypoplasia MONDO:0020135, ATOH1-related) PMID:35518571
- STT3A: green, (both monoallelic and biallelic; Congenital disorder of glycosylation, type Iw, AR, OMIM #615596; Congenital disorder of glycosylation, type Iw, autosomal dominant, MIM# 619714) PMID:34653363 PMID:23842455
- RAB18: green, (biallelic; Warburg micro syndrome 3, MIM# 614222) PMID:11237903 PMID:23420520
- CABP2: green, (biallelic; Deafness, autosomal recessive 93, MIM# 614899) PMID:22981119 PMID:31661684
- ABHD12: green, (biallelic; Polyneuropathy, hearing loss, ataxia, retinitis pigmentosa, and cataract MIM#612674) PMID:20797687 PMID:24697911
- HEY2: amber, (both monoallelic and biallelic (but biallelic mutations cause a more severe disease form); Congenital heart disease, MONDO:0005453, HEY2-related; thoracic aortic aneurysms) PMID:32820247 PMID:40481234
- SIAH1: green, (monoallelic; Buratti-Harel syndrome, MIM# 619314; Developmental delay) PMID:32430360
- RP2: green, (x-linked; Retinitis pigmentosa 2 MIM#312600) PMID:9697692 PMID:10053026
- RBCK1: green, (biallelic; Polyglucosan body myopathy 1 with or without immunodeficiency MIM# 615895; muscular weakness) PMID:29260357 PMID:29695863
- HFM1: green, (both monoallelic and biallelic; Premature ovarian failure 9 MIM#615724) PMID:23555294 PMID:24597873
- EPHA2: green, (both monoallelic and biallelic; cataract 6 multiple types MONDO:0007288; microphthalmia, MONDO:0021129, EPHA2-related) PMID:19005574 PMID:19649315
- ATP5MK: amber, (biallelic; Mitochondrial complex V (ATP synthase) deficiency, nuclear type 6 MIM#618683) PMID:29917077 PMID:30240627
- FAP: red, (monoallelic; congenital pulmonary airway malformation MONDO:0016580) PMID:40949908
- EPHA10: red, (monoallelic; postlingual non-syndromic genetic hearing loss, MONDO:0016298) PMID:36048850
- GSTO1: red, (unknown; Deficiency of Human Glutathione Transferase Omega 1) PMID:21106529
- ADAM23: amber, (biallelic; Neonatal-onset developmental and epileptic encephalopathy, MONDO:0100455, ADAM23-related)
- MRM2: green, (biallelic; Mitochondrial DNA depletion syndrome 17, MIM# 618567) PMID:28973171
- MRPL39: green, (biallelic; Combined oxidative phosphorylation deficiency-59 (COXPD59), MIM#620646)
- PRSS12: amber, (biallelic; Intellectual disability, PRSS12 related MIM#249500) PMID:12459588 PMID:22090715
- POLR1D: green, (both monoallelic and biallelic; Treacher Collins syndrome 2, MIM# 613717) PMID:21131976 PMID:24603435
- EGFR: red, (biallelic; Inflammatory skin and bowel disease, neonatal, 2; OMIM # 616069) PMID:24691054
- ERC1: red, (unknown)
- SMAD6: green, (monoallelic; {Radioulnar synostosis, nonsyndromic} 179300; {Craniosynostosis 7, susceptibility to} 617439) PMID:31138930 PMID:32499606
- CARD8: amber, (monoallelic; Inflammatory bowel disease-30, MIM#619079) PMID:29408806
- GNRH1: green, (biallelic; Hypogonadotropic hypogonadism 12 with or without anosmia, MIM# 614841) PMID:19535795 PMID:19567835
- PHYH: green, (biallelic; Refsum disease, MIM# 266500) PMID:9326939 PMID:9326940
- TTC8: green, (biallelic; Bardet-Biedl syndrome 8, MIM# 615985) PMID:14520415 PMID:19797195
- TTC21B: green, (biallelic; Nephronophthisis 12, MIM# 613820; Short-rib thoracic dysplasia 4 with or without polydactyly, MIM# 613819) PMID:21258341 PMID:25492405
- SLC16A2: green, (x-linked; Allan-Herndon-Dudley syndrome, MIM# 300523) PMID:15980113 PMID:31410843
- HSPA9 (heat shock protein family A (Hsp70) member 9): green, (both monoallelic and biallelic; Anemia, sideroblastic, 4, MIM# 182170; Even-plus syndrome, MIM#616854) PMID:26598328 PMID:32869452
- RBM7: red, (biallelic; SMA-like spinal motor neuropathy; dHMN/dSMA) PMID:27193168
- REV3L: green, (monoallelic; Moebius syndrome) PMID:26068067 PMID:26068067
- IFITM5: green, (monoallelic; Osteogenesis imperfecta, type V MIM#610967) PMID:22863190 PMID:22863195
- SRSF1: green, (monoallelic; Neurodevelopmental disorder with dysmorphic facies and behavioral abnormalities, MIM# 620489) PMID:37071997
- ACADS: amber, (biallelic; Acyl-CoA dehydrogenase, short-chain, deficiency of, MIM# 201470; MONDO:0008722)
- CRYAA: green, (both monoallelic and biallelic; Cataract 9, multiple types, MIM# 604219) PMID:9467006 PMID:11006246
- POLR3H: amber, (biallelic; Primary ovarian insufficiency MONDO:0005387, POLR3H-related) PMID:34794894 PMID:30830215
- PNLIP: green, (biallelic; Pancreatic lipase deficiency MIM#614338; disorders of lipid and lipoprotein metabolism) PMID:31977950 PMID:25862608
- CSNK2A1: green, (monoallelic; Okur-Chung neurodevelopmental syndrome, MIM# 617062) PMID:27048600 PMID:29240241
- NRAS: green, (monoallelic; Noonan syndrome 6, MIM# 613224) PMID:19966803 PMID:26467218
- ADAMTSL2: green, (both monoallelic and biallelic; Geleophysic dysplasia 1, MIM# 231050; Dermatosparaxic Ehlers Danlos syndrome) PMID:33369194 PMID:26879370
- CFL2: green, (biallelic; Nemaline myopathy 7, autosomal recessive, MIM# 610687) PMID:17160903 PMID:22560515
- TK2: green, (biallelic; Mitochondrial DNA depletion syndrome 2 (myopathic type), MIM# 609560; Progressive external ophthalmoplegia with mitochondrial DNA deletions, autosomal recessive) PMID:11687801 PMID:12391347
- MYOD1: green, (biallelic; Myopathy, congenital, with diaphragmatic defects, respiratory insufficiency, and dysmorphic facies, MIM#	618975) PMID:26733463 PMID:30403323
- IL1RAP: red, (biallelic; Nephrotic syndrome of childhood - steroid sensitive MONDO:0044781, IL1RAP-related) PMID:31954058
- PAX9: green, (monoallelic; Tooth agenesis, selective, 3 - MIM#604625) PMID:10615120 PMID:16479262
- ISLR2: amber, (biallelic; Multiple congenital anomalies MONDO:0019042, ISLR2-related) PMID:30483960
- DNAAF5: green, (biallelic; Ciliary dyskinesia, primary, 18, MIM# 614874) PMID:23040496 PMID:29363216
- INO80: amber, (biallelic; Primary immunodeficiency, MONDO:0003778) PMID:25312759
- DDB1: green, (monoallelic; White-Kernohan syndrome, MIM#	619426) PMID:33743206
- THUMPD1: green, (biallelic; Neurodevelopmental disorder with speech delay and variable ocular anomalies, MIM# 619989)
